# Pre-dendritic cell, Bone marrow

Organism: Homo sapiens
Source: CellMarker 2.0
Tissue: Bone marrow
Condition: normal

Marker genes (3):
- CD74 (CD74 molecule): experiment (PMID 35260165)
- FCER1A (Fc epsilon receptor Ia): experiment (PMID 35260165)
- HLA-DPA1 (major histocompatibility complex, class II, DP alpha 1): experiment (PMID 35260165)

Papers: Hematopoietic differentiation is characterized by a transient peak of entropy at a single-cell level. BMC biology 2022 (PMID 35260165)
